# Stress/infection-induced lactic acidosis

Organism: Homo sapiens
Source: Human Phenotype Ontology gene annotations

A form of lactic acidemia that occurs in relation to stress or infection.

Genes with this phenotype in their diseases (3):
- NADK2 (NAD kinase 2, mitochondrial): Progressive encephalopathy with leukodystrophy due to DECR deficiency (ORPHA:431361, frequent)
- SDHA (succinate dehydrogenase complex flavoprotein subunit A): mitochondrial complex II deficiency, nuclear type 1 (OMIM:252011)
- UQCRFS1 (ubiquinol-cytochrome c reductase, Rieske iron-sulfur polypeptide 1): mitochondrial complex III deficiency, nuclear type 10 (OMIM:618775, 2/2)

Identifier: HP:0004897
Parent terms: is a Lactic acidosis
